histone crotonyltransferase activity
Aspergillus nidulans FGSC A4, Gene Ontology annotations

Catalysis of the reaction: crotonyl-CoA + histone = CoA + crotonyl-histone.

Identifier: GO:0140068
Parent terms: is a peptide crotonyltransferase activity; is a histone modifying activity
Aspect: molecular function
Evidence codes: IEA electronic annotation

Genes annotated directly (2):
- esa1: enables, IEA
- gcnE (histone acetyltransferase GCN5): enables, IEA
